Gene set: KLC4
Species: Homo sapiens
Database: Harmonizome dataset Pathway Commons Protein-Protein Interactions
Description: kinesin light chain 4.  (NCBI Entrez Gene Database, 89953)
Link: http://www.ncbi.nlm.nih.gov/gene/89953
Set type: interacting protein
Association: protein-protein associations from low-throughput or high-throughput protein-protein interaction data
Measurement: association by data aggregation

Genes (1003):
ABI1, ABLIM1, ABR, ACACA, ACAP2, ACOT11, ACSF2, ACSL4, ACSS2, ACTA2, ACTB, ACTG1, ACTN1, ACTN4, ADAM10, ADRM1, AFDN, AGAP3, AGK, AGR2, AHNAK, AIDA, AIMP1, AKT1S1, ALYREF,
AMPD2, ANAPC7, ANKFY1, ANKRD11, ANPEP, ANXA1, ANXA11, ANXA2, ANXA3, ANXA4, ANXA5, ANXA6, ANXA7, ANXA9, AP1B1, AP1G1, AP1M2, AP1S1, AP2A1, AP2A2, AP2B1, AP2M1, AP3B1, AP3D1, AP3M1,
AP3S1, APP, APPL2, ARAF, ARAP1, ARAP3, ARCN1, ARF1, ARF4, ARF6, ARFGEF1, ARFGEF2, ARFRP1, ARHGAP1, ARHGAP17, ARHGAP18, ARHGAP35, ARHGAP8, ARHGDIB, ARHGEF1, ARHGEF10L, ARHGEF2, ARHGEF26, ARL1, ARL15,
ARL2, ARL5A, ARL6IP1, ARL8A, ARL8B, ARRB1, ASAH1, ASPSCR1, ATG3, ATG5, ATG7, ATM, ATP6V0C, ATP6V0D1, ATP6V1A, ATP6V1B2, ATP6V1C1, ATP6V1C2, ATP6V1D, ATP6V1E1, ATP6V1G1, ATP6V1H, ATR, BABAM2, BACE1,
BAD, BAG6, BAIAP2, BAZ1A, BAZ1B, BCAP29, BCAP31, BCAR1, BCCIP, BET1, BIN1, BLOC1S1, BLOC1S2, BLOC1S4, BLOC1S5, BLOC1S6, BLTP3B, BNIP1, BPNT1, BRAF, BZW1, BZW2, C11orf58, C1QBP, CAB39,
CACYBP, CADPS2, CALM1, CALR, CAMKK1, CAND1, CANX, CAPG, CAPZA1, CAPZA2, CAPZB, CARMIL1, CASK, CASP3, CBL, CBS, CCDC22, CCDC50, CCDC6, CCND1, CD9, CDC23, CDC25C, CDC42, CDC42BPB,
CDC42BPG, CDC42EP1, CDC42SE2, CDC5L, CDIPT, CDK1, CDK11A, CDK16, CDK17, CDK18, CDK4, CDK5, CENPV, CEP170, CEP170B, CEP250, CES2, CFL1, CGN, CHD3, CHD4, CHEK1, CHMP1A, CHMP1B, CHMP2A,
CHMP5, CHMP6, CHP1, CIB1, CISD2, CKAP5, CLASP1, CLASP2, CLCN7, CLN5, CLPB, CLTA, CLTC, CLTCL1, CNN2, CNPY3, COASY, COG1, COG3, COG4, COG5, COG6, COIL, COMMD3, COPA,
COPB1, COPB2, COPE, COPG1, COPG2, COPS2, COPS3, COPS4, COPS5, COPS6, COPS7A, COPS7B, COPS8, COPZ1, CPLX1, CPNE1, CPNE3, CRTC1, CRTC2, CRTC3, CSE1L, CSNK1A1, CSNK1D, CSNK2A2, CTNNB1,
CTNND1, CTSA, CUL2, CUL3, CUL4A, CUX1, CYFIP1, CYFIP2, CYLD, DCAF7, DCTN2, DCTN3, DDX6, DENND1A, DENND4A, DENND4C, DGKK, DGKQ, DIAPH1, DIDO1, DMTN, DNAAF5, DNM1L, DNM2, DNMBP,
DOCK1, DOCK11, DOCK5, DOCK6, DOP1B, DRG1, DST, DSTN, DTNBP1, DTYMK, DUSP3, DYNC1H1, DYNC1I2, DYNC1LI1, DYNC1LI2, DYNLL1, DYNLRB1, ECPAS, ECSIT, EDC3, EFHD2, EGFR, EHD1, EHD4, EIF2B1,
EIF2B2, EIF2B3, EIF2B4, EIF2B5, EIF2D, EIF4E2, ELMO1, ELMO3, ENO1, EPB41L2, EPB41L3, EPB41L5, EPHA2, EPHB2, EPS8, EPS8L2, EPS8L3, ERBB3, ERBIN, ERGIC1, ERGIC2, ERGIC3, ERLIN1, ERLIN2, ESYT1,
EXO1, EXOC1, EXOC2, EXOC3, EXOC4, EXOC5, EXOC6, EXOC7, EXOC8, EXPH5, EZH2, EZR, FAM53C, FANCD2, FANCI, FASN, FERMT1, FGD3, FGD4, FIG4, FLII, FLNA, FLNB, FLNC, FLOT1,
FNBP1L, FNTB, FOXO3, FRMPD3, FUBP1, G6PD, GAA, GADD45GIP1, GALC, GAPDH, GAPVD1, GARRE1, GBA1, GBF1, GDI1, GDI2, GIGYF1, GIGYF2, GLMN, GLYR1, GM2A, GNA11, GNAI1, GNAI2, GNAI3,
GNAQ, GNAS, GNB1, GNE, GOLGA7, GOLIM4, GOLPH3, GOLPH3L, GOLT1B, GOPC, GOSR1, GOSR2, GPA33, GPN1, GPRC5A, GRB2, GRIP1, GRIPAP1, GRTP1, GSK3B, GTPBP1, HAUS1, HAUS3, HAX1, HCFC1,
HDAC4, HDAC5, HDAC7, HGS, HIP1, HIP1R, HLA-B, HLA-C, HLA-DPA1, HLA-DPB1, HLA-DQA1, HLA-DQA2, HLA-DQB1, HLA-DQB2, HLA-DRA, HLA-DRB1, HLA-DRB3, HLA-DRB4, HLA-DRB5, HMGB1, HNF4A, HOOK1, HOOK2, HSPA1B, HSPA8,
HTT, HUWE1, ILF3, ILK, ILKAP, IPCEF1, IPO4, IPO5, IQGAP1, IQGAP2, IQGAP3, IRF9, IRS2, IRS4, IST1, ITPK1, JAK1, KHDRBS1, KIAA0930, KIAA1671, KIF11, KIF1A, KIF1B, KIF1C, KIF20B,
KIF23, KIF2A, KIF4A, KIF5A, KIF5B, KIFC1, KLC1, KLC2, KLC3, KNTC1, KPNA2, KPNB1, KSR1, LAMP1, LAMP2, LAMTOR3, LANCL1, LAP3, LARP1, LASP1, LDHA, LEMD3, LGALS4, LGMN, LGR5,
LIMA1, LIN7C, LMO7, LRBA, LRCH4, LRP10, LSG1, LSR, LTN1, LUZP1, LYN, MAD2L1, MAP1S, MAP2K1, MAP2K2, MAP2K3, MAP2K4, MAP3K2, MAP7, MAPK1, MAPK13, MAPK14, MAPK3, MAPK7, MAPK8,
MAPK8IP3, MAPKAPK2, MAPKAPK3, MAPRE1, MARK1, MARK2, MARK3, MAST2, MAST3, MCM2, MINPP1, MOB1B, MON2, MOSPD2, MROH1, MSN, MTMR12, MTOR, MTREX, MVB12A, MVP, MX1, MYH11, MYH14, MYH9,
MYL12B, MYL6, MYL6B, MYO1B, MYO1C, MYO1E, MYO1F, MYO6, MYO7B, MYOF, NAAA, NADK, NADSYN1, NAGLU, NAP1L1, NAPA, NAPG, NAV1, NCAPG, NCKAP1, NCKIPSD, NCSTN, NEDD1, NEDD4, NEK6,
NEK9, NELFA, NELFB, NEU1, NF1, NF2, NIBAN2, NKIRAS2, NPM1, NRAS, NRBP1, NSF, NSMCE3, NTPCR, NUCB1, NUDC, NUP50, OLA1, OSBP, OSBPL10, OSBPL11, OSBPL3, OSBPL8, OXSR1, PACSIN2,
PAICS, PAK4, PARD3, PARP8, PCBP1, PCNA, PCTP, PCYOX1, PDCD4, PDCD6, PDCD6IP, PDIA3, PDS5A, PDS5B, PDXK, PDZD11, PDZD8, PFKFB2, PFKL, PFKM, PFKP, PGAM5, PHB1, PHB2, PHGDH,
PHLDA2, PHLDA3, PHLDB2, PI4KB, PICK1, PIK3C2A, PIK3C2B, PIK3R1, PIK3R4, PIN1, PIP4K2C, PITPNA, PITPNB, PITPNM1, PKM, PKN2, PKP2, PLA2G4A, PLA2G4B, PLCD3, PLEC, PLEK2, PLEKHA1, PLEKHA2, PLEKHA5,
PLEKHA7, PLEKHF2, PLEKHG3, PLEKHH1, PLIN3, PLS1, PMF1, PPFIA1, PPFIBP1, PPIA, PPIB, PPM1A, PPM1B, PPM1H, PPP1CA, PPP1CB, PPP1R7, PPP1R9B, PPP2CA, PPP2R1A, PPP2R1B, PPP2R2A, PPP2R5D, PPP4R3A, PPP5C,
PPT1, PRAF2, PRDX1, PRKAA1, PRKAB1, PRKAG1, PRKAR2A, PRKCA, PRKCD, PRKCI, PRKDC, PRPS2, PSAP, PSEN1, PTER, PTK2, PTK2B, PTP4A1, PTPN1, PTPN13, PTPN14, PTPN6, PTPN9, PUM1, PYGB,
R3HDM1, R3HDM2, RAB10, RAB11A, RAB11B, RAB11FIP1, RAB11FIP2, RAB13, RAB14, RAB17, RAB18, RAB19, RAB1A, RAB1B, RAB20, RAB21, RAB23, RAB25, RAB2A, RAB33B, RAB35, RAB3GAP1, RAB3GAP2, RAB43, RAB5A,
RAB5B, RAB5C, RAB6A, RAB7A, RAB8A, RAB9A, RABAC1, RABEP1, RABL2A, RABL3, RABL6, RAC1, RAC2, RACGAP1, RACK1, RAF1, RALA, RALB, RALGPS2, RAN, RANBP1, RANBP17, RANGAP1, RAP1A, RAP1GDS1,
RAP2B, RAPGEF4, RAPGEF6, RASAL2, RASL11A, RASSF8, RB1, RBX1, RCC2, REEP1, REEP4, REPS1, RHEB, RHOA, RHOF, RHOG, RHOT1, RHOT2, RIC8A, RICTOR, RIF1, RIMS1, RIN1, RINT1, RMND1,
ROCK1, RPS6KA1, RPS6KA3, RPS6KA4, RPS6KA5, RRAS, RRAS2, RSF1, RSU1, RTKN, RTN3, RUFY1, SACK1B, SACM1L, SAMD4A, SAMD4B, SAR1A, SCAMP1, SCAMP2, SCAMP3, SCAMP4, SCARB2, SCFD1, SCFD2, SCP2,
SCYL1, SDF4, SEC22B, SEC23A, SEC31A, SEC61A1, SEC61B, SEC61G, SEL1L, SELENBP1, SEPTIN10, SEPTIN11, SEPTIN14, SEPTIN2, SEPTIN7, SEPTIN8, SEPTIN9, SERBP1, SERPINB1, SERPINB6, SET, SFT2D2, SFT2D3, SGK3, SGTA,
SH2D3A, SH3BP1, SH3GL2, SH3GLB1, SH3GLB2, SH3PXD2A, SH3RF1, SH3RF3, SHB, SHD, SHKBP1, SHROOM2, SHROOM3, SIGMAR1, SIPA1L3, SKP1, SLC25A33, SLC25A6, SLC30A9, SMAD2, SMAD4, SMC1A, SMC2, SMC3, SMC4,
SMG1, SNAP23, SNAP29, SNAPIN, SNF8, SNPH, SNTB2, SNX1, SNX12, SNX13, SNX14, SNX15, SNX17, SNX2, SNX27, SNX3, SNX4, SNX5, SNX6, SNX7, SNX8, SNX9, SORBS1, SORBS2, SPC25,
SPECC1L, SPTAN1, SPTBN1, SRGAP2, SRP14, SRP68, SRP72, ST13P4, STAG1, STAM, STAMBPL1, STARD10, STARD5, STARD7, STAT1, STAT3, STAT5A, STAT5B, STAT6, STEAP3, STK3, STK38, STK39, STOML2, STRN3,
STX12, STX16, STX17, STX18, STX3, STX4, STX5, STX7, STXBP2, STXBP3, SUPT16H, SWAP70, SYK, SYNE2, SYNJ2BP, TAGLN2, TALDO1, TANC2, TAOK1, TAOK3, TAP1, TAP2, TBC1D1, TBC1D10B, TBC1D15,
TBC1D17, TBC1D22A, TBC1D22B, TBC1D4, TBC1D5, TBC1D9B, TCEA2, TEC, TELO2, TFRC, TGFBRAP1, TIAM1, TJP1, TJP2, TKFC, TLN1, TLN2, TM9SF1, TMED1, TMED10, TMPO, TNFAIP8, TNK1, TNPO1, TOM1,
TP53BP2, TP53I3, TPD52L1, TPM3, TPT1, TPX2, TRAPPC3, TRAPPC4, TRAPPC5, TRIM24, TRIM28, TRIM32, TRIP11, TRRAP, TSC1, TSC2, TSG101, TTC19, TTC28, TTC39B, TTI1, TUBGCP2, TXLNA, TXLNG, UBA1,
UBC, UBE2O, UBQLN1, UBXN1, UCHL3, UHRF1, ULK3, UNC45A, UNC93B1, URGCP, USE1, USH1C, USO1, USP54, USP8, USP9X, VAC14, VAMP3, VAMP7, VAMP8, VAPA, VAPB, VASP, VAV2, VIPAS39,
VPS11, VPS16, VPS18, VPS25, VPS26A, VPS28, VPS29, VPS33A, VPS33B, VPS35, VPS36, VPS37B, VPS39, VPS45, VPS4A, VPS4B, VPS51, VPS52, VRK1, VSNL1, VTA1, VTI1A, WASF2, WASH2P, WASHC2A,
WASHC4, WASHC5, WASL, WDFY1, WDFY3, WDR11, WLS, WNK1, XPO1, XPO4, XPO5, XPO7, XPOT, YIF1A, YKT6, YWHAB, YWHAE, YWHAG, YWHAH, YWHAQ, YWHAZ, ZCCHC8, ZFP36L2, ZFPL1, ZFYVE1,
ZW10, ZWILCH, ZWINT
